PMC6308911-mmc1.xlsx-ENCODE IR IGH NGH-Unnamed 38 INSR
Homo sapiens, Enrichr library Rummagene kinases

Study: PMC6308911
Set type: gene sets mined from supplementary tables of open-access papers
Resource: https://rummagene.com/

Genes (32):
ANO4, AR, BCL2L1, CD302, CRISPLD2, CRYAB, EEF1A2, ELMO1, FRAS1, GPRC5C, IGF2BP3, IGSF10, IL6, KIT, L3MBTL1, LARP6, LEP, LIN7A, LRFN4, MET, MMP17, NTN4, OLFM2, RAMP1, SCUBE3,
SFRP2, SLC7A2, SLCO4C1, SMPDL3A, SNRPE, SPATA13, TLR3
